Organism: Sus scrofa
Source: Gene Ontology annotations
Aspect: biological process
Evidence codes: IBA biological aspect of ancestor; IEA electronic annotation

Genes annotated directly (2):
- PACS1 (phosphofurin acidic cluster sorting protein 1): involved in, IEA
- TNFSF13 (TNF superfamily member 13): involved in, IBA

Further genes annotated to more specific terms (15):
- DOCK10 (dedicator of cytokinesis 10)
- FAS (Fas cell surface death receptor)
- FOXN1 (forkhead box N1)
- GAPT (GRB2 binding adaptor protein, transmembrane)
- GPR15LG (G protein-coupled receptor 15 ligand)
- MEF2C (myocyte enhancer factor 2C)
- PPP2CA (protein phosphatase 2 catalytic subunit alpha)
- PPP2R1A (protein phosphatase 2 scaffold subunit Aalpha)
- RIPK3 (receptor interacting serine/threonine kinase 3)
- SIT1 (signaling threshold regulating transmembrane adaptor 1)
- STAT5A (signal transducer and activator of transcription 5A)
- STAT5B (signal transducer and activator of transcription 5B)
- TNFAIP3 (TNF alpha induced protein 3)
- TNFRSF13B (TNF receptor superfamily member 13B)
- ZC3H8 (zinc finger CCCH-type containing 8)

GO term: lymphocyte homeostasis
The process of regulating the proliferation and elimination of lymphocytes such that the total number of lymphocytes within a whole or part of an organism is stable over time in the absence of an outside stimulus.
Identifier: GO:0002260
Parent terms: is a leukocyte homeostasis
Child terms with annotated genes: B cell homeostasis (5); T cell homeostasis (10)
